Disease: autosomal dominant nonsyndromic deafness 17
Species: Saccharomyces cerevisiae S288C
Database: Alliance of Genome Resources disease annotations
Description: An autosomal dominant nonsyndromic deafness that is characterized by postlingual onset with high frequency progressive hearing loss and has material basis in mutation in the MYH9 gene on chromosome 22q12.
Identifier: DOID:0110548
Synonyms: autosomal dominant deafness 17; AUTOSOMAL DOMINANT NONSYNDROMIC HEARING LOSS 17; deafness, autosomal dominant nonsyndromic sensorineural 17; DFNA17; late-onset progressive hereditary hearing impairment due to cochleosaccular degeneration
Parent terms: is a autosomal dominant nonsyndromic deafness; is a MYH-9 related disease
Evidence codes: IEA electronic annotation

Associated genes (1):
- MYO1 (myosin 1): implicated via orthology, IEA based on MYH9 (Hsa)
